# MP_ABNORMAL_NEURAL_CREST_CELL_PHYSIOLOGY

Organism: Mus musculus
Source: MSigDB 2026.2.Mm, Mammalian Phenotype Ontology

any functional anomaly in the complex process by which multipotent neural crest progenitors acquire migratory and invasive properties, emigrate from the dorsal aspect of the neural tube, migrate along distinct pathways, and differentiate into diverse cell types

Members (43):
- Chrd (chordin)
- Adamts20 (ADAM metallopeptidase with thrombospondin type 1 motif 20)
- Specc1l (sperm antigen with calponin homology and coiled-coil domains 1-like)
- Zeb2 (zinc finger E-box binding homeobox 2)
- Sox10 (SRY (sex determining region Y)-box 10)
- Folr1 (folate receptor alpha)
- Capns1 (calpain, small subunit 1)
- Prtg (protogenin)
- Gbx2 (gastrulation brain homeobox 2)
- Pibf1 (progesterone immunomodulatory binding factor 1)
- Chd7 (chromodomain helicase DNA binding protein 7)
- Pdpk1 (3-phosphoinositide dependent protein kinase 1)
- Tbx1 (T-box 1)
- Sema3c (sema domain, immunoglobulin domain (Ig), short basic domain, secreted, (semaphorin) 3C)
- Hoxa1 (homeobox A1)
- Ovol2 (ovo like zinc finger 2)
- Ret (ret proto-oncogene)
- Nedd4 (neural precursor cell expressed, developmentally down-regulated 4)
- Hif1a (hypoxia inducible factor 1, alpha subunit)
- Fgf8 (fibroblast growth factor 8)
- Cfl1 (cofilin 1, non-muscle)
- Efnb2 (ephrin B2)
- Efnb1 (ephrin B1)
- Med12 (mediator complex subunit 12)
- Igsf3 (immunoglobulin superfamily, member 3)
- Ripply3 (ripply transcriptional repressor 3)
- Tcof1 (treacle ribosome biogenesis factor 1)
- Erbb3 (erb-b2 receptor tyrosine kinase 3)
- Fgfr1 (fibroblast growth factor receptor 1)
- Foxi3 (forkhead box I3)
- Aldh1a2 (aldehyde dehydrogenase family 1, subfamily A2)
- Gata3 (GATA binding protein 3)
- Kdm2a (lysine (K)-specific demethylase 2A)
- Jun (Jun proto-oncogene, AP-1 transcription factor subunit)
- Kdr (kinase insert domain protein receptor)
- Nrg1 (neuregulin 1)
- Erbb2 (erb-b2 receptor tyrosine kinase 2)
- Kit (Kit proto-oncogene receptor tyrosine kinase)
- Phox2b (paired-like homeobox 2b)
- Pkn2 (protein kinase N2)
- Arb2a (ARB2 cotranscriptional regulator A)
- Sh3pxd2b (SH3 and PX domains 2B)
- Pax3 (paired box 3)

Exact source: MP:0012745
